# G protein-coupled opioid receptor signaling pathway

Organism: Gallus gallus
Source: Gene Ontology annotations
Aspect: biological process
Evidence codes: IBA biological aspect of ancestor; IEA electronic annotation

A G protein-coupled receptor signaling pathway initiated by an opioid binding to its receptor on the surface of a target cell, and ending with the regulation of a downstream cellular process.

Genes annotated directly (2):
- OPRD1 (opioid receptor delta 1): involved in, IBA; IEA
- OPRK1 (opioid receptor kappa 1): involved in, IBA; IEA

Genes annotated directly: involved in, IEA (5):
- NPBWR1 (neuropeptides B and W receptor 1)
- NPBWR2 (neuropeptides B and W receptor 2)
- OPRL1 (opioid related nociceptin receptor 1)
- OPRM1 (opioid receptor mu 1)
- PENK (proenkephalin)

Identifier: GO:0038003
Synonyms: opioid receptor signalling pathway
Parent terms: is a G protein-coupled receptor signaling pathway
Child terms with annotated genes: adenylate cyclase-inhibiting opioid receptor signaling pathway (1)
